Organism: Saccharomyces cerevisiae
Source: Enrichr library PPI Hub Proteins
Set type: proteins that physically interact with the named protein or belong to its complex
Resource: http://amp.pharm.mssm.edu/X2K

Genes (204):
FRM2, DIG2, RFC2, PHO13, POP3, THG1, TDH3, IPI3, MED7, WTM2, ECI1, REB1, RNT1, IDH2, CSM2, ULP1, DUT1, MGA1, FUN19, YNK1, MFT1, GBP2, MET3, PRP45, SAN1,
KGD2, CDC5, ACS1, ARG1, PCT1, THI4, DMC1, MES1, HPR1, PDS1, TSA2, ARG4, SKI6, REC107, HPA3, RIB3, THO2, SNP1, IMD2, MET17, RRP40, XPT1, PAP1, GLK1, NOP7,
SLD2, SEC18, HSP26, QCR2, MCM21, GLY1, SEC53, AAD14, HMO1, SNZ3, CMK1, WHI4, PIG2, PRS3, CYS4, ICL1, CCL1, BMH1, DIG1, ASF1, MRPL22, FCY1, MED2, FOL2, ATG19,
SIR4, BCY1, ACT1, CBF5, AHA1, HLR1, NMA1, SNF11, RAD51, MBB1, HUA2, ECM31, NUP1, SIF2, DIS3, RAD53, TDH2, HPA2, FAR1, RLM1, ZDS1, RVB2, RRP6, HAS1, SET3,
HSP31, CLN3, TVP15, UME1, RKI1, PRO3, LGE1, RRP4, EDC3, CDD1, NUP2, RRP45, CAT2, RXT2, LRS4, SMT3, TRR1, URM1, SIR2, AIR2, TSA1, YHP1, FBP1, SHM2, SLY41,
RTT103, TDH1, KAP123, EAF3, RNQ1, HEM2, TRA1, PML1, CSL4, PNP1, SRL2, PTC4, FZF1, PXR1, FIP1, CBC2, ADH1, CUP2, SAE2, YIP3, ECM15, ISN1, HPT1, NMA2, LSB1,
DYS1, SMC6, SSA1, CSE1, HSC82, PNC1, NKP1, PSA1, SLM2, HEM13, BNA6, NOP6, HSP10, NIF3, SMX3, SPT2, BNA7, RDR1, APE1, HMF1, YAP3, SIN3, COX13, STO1, THR1,
BIT61, CTA1, SPC19, KNS1, PEX30, DBP9, GNA1, RRP46, CAR1, DPB11, NAM8, APL2, SCJ1, PDX3, NUP60, BSC5, RLF2, THI6, RRP43, PSE1, KAP95, SNZ2, SQS1, SSB1, CTT1,
SOR1, SOR2, GDH3, SNU56

Gene set: SRP1
